infantile myofibromatosis 2
Homo sapiens, Rat Genome Database disease ontology annotations

An infantile myofibromatosis that has material basis in heterozygous mutation in the NOTCH3 gene on chromosome 19p13.

Identifier: DOID:0070667
Synonyms: IMF2
Parent terms: is a autosomal dominant disease; is a infantile myofibromatosis
Evidence codes: IAGP association of genotype and phenotype

Genes annotated directly (1):
- NOTCH3 (notch receptor 3): IAGP from OMIM; IAGP from ClinVar PMID:15995828; IAGP from ClinVar PMID:17879445; 8 more
